# macrophage activation involved in immune response (GO:0002281)

Organism: Rattus norvegicus
Source: miEAA, GO Annotations indirect mature

microRNAs (2):
rno-miR-542-3p, rno-miR-141-3p
